# Zic3 (zinc finger protein of the cerebellum 3)

Organism: Mus musculus
Source: RegNetwork

Targets (307):
Pdgfc Hoxa11os Trhde Rusc1 Mir3087 mmu-miR-199b-3p Ptch1 1700003M07Rik Nlgn2 mmu-miR-9-3p Scrib Pard3 mmu-miR-5626-5p Ddr1 Kmt2c Ctrl Polr3g Mir6395 Twist2 Alpk3 Scaf1 Ptger1 Phldb1 Bank1 mmu-miR-3087-3p
Psme1 Negr1 Gm15612 Zmynd19 Nolc1 6330418K02Rik Snx6 Mir1191 mmu-miR-1947-5p P2rx1 Arhgef25 Eif4a2 Heca Sbno1 Coq5 Dnal1 Ethe1 Lrtm2 mmu-miR-199a-5p Or51d1 Timp4 Thpo Vamp3 Abca2 Pou5f1
Rnf123 Dlx1as Auts2 4932441J04Rik Rgs9bp Vars1 Samd12 mmu-miR-1965 Rcor2 Fgf6 Tnnt2 Tas1r2 Taf10 Ubn2 Kdm6a Slc44a4 Mir3971 mmu-miR-3096b-3p Setd1b Mpst Yipf4 Foxl2 Prdm11 Snx31 Lrrtm1
Psmc3ip Arhgef19 Cpe Fmnl1 Mir5104 Cdc45 Zbtb48 mmu-miR-26a-5p Cntnap1 Gnl1 Ank1 Nelfb E130310I04Rik mmu-miR-26a-2-3p T Prss22 Dynlt3 Ptch2 Arc Mid1ip1 Sp7 Gse1 Uckl1os Nell2 Cerox1
Mir1942 Pfkfb4 Stag2 Ltbp4 Tmem256 Amh Gm17801 mmu-miR-9-5p mmu-miR-872-3p Dnmt3l mmu-miR-1947-3p Pdgfa Tcf25 Adamts1 Lhx6 Syt6 Syt17 Tbcb Aamp Nog Gps2 Znrf3 mmu-miR-486-5p Ntn3 Fbrs
mmu-miR-486-3p mmu-miR-872-5p Pou2f1 Snx27 Emc3 Cebpb Drd5 Gm16793 Slc35a4 Krt24 Sstr2 Bcl3 Cfp mmu-miR-5626-3p mmu-miR-374c-3p Mir3965 BC024479 Hmces Mast2 Dnajc14 Calhm6 Musk mmu-miR-875-5p Pabpn1l Map4
Fitm1 9430041J12Rik Tmem190 Mpzl3 Adamts20 Odf2 Rybp mmu-miR-3087-5p Slc6a2 Cnnm2 Lypd5 Cetn3 Pdzrn3 Cul9 Or51e1 Bag6 Kpna6 Ptpn14 Adam30 Hoxb8 Dhx30 Gtf2ird1 Mir882 BC051226 Golga4
Smad6 Mrm3 Mir9-3 Nudt21 Mnmip1 Purb Krt17 Mir466q mmu-miR-1198-5p Mir873b Optc Arhgef7 Rprd1b Fev Mira mmu-miR-1843a-3p 6430562O15Rik Ubox5 Arl5b Rel Midn Clu mmu-miR-1897-5p mmu-miR-1198-3p Gemin4
Gabra3 Atp2b2 Thbs3 Qser1 mmu-miR-1897-3p Ntn1 Mir3470b Obsl1 Atp1b2 Zfp444 mmu-miR-199a-3p Thsd7b Gpsm3 Ace mmu-miR-1843a-5p Mycl Bdnf Acadvl Mir199b Sipa1 mmu-miR-374c-5p Met Snora81 Ino80e Grin2d
mmu-miR-3073b-5p mmu-miR-3073b-3p Hpca Zfp128 Cd93 Wbp1l Gfra2 Plod1 Hoxa7 Pex6 Ddn Fbxl20 Ankrd17 Ptk7 Hoxb7 Mir709 Pold4 Plagl2 Fgf8 Mir6339 AI314278 Mir124-2hg Rgs11 Rap1gap Rangrf
Cacna1a Spata24 Mir3473e Vkorc1l1 Maea Wnt7b Gata6 Tmem28 Zfp512b Pbx2 Tank Cgref1 mmu-miR-3096b-5p Ccng1 A530013C23Rik Snx1 Slc35e1 mmu-miR-875-3p C1ra Clta Irs2 Fastkd5 Actl11 Sqstm1 Pantr1
Tcf20 Dkk3 Mir1195 mmu-miR-101b-3p Clcnkb Cyyr1 Slc44a3 Polr3f mmu-miR-5625-5p Tcf7l2 mmu-miR-5625-3p Septin11 Tbc1d24 Man1a Nlgn3 Prmt1 Dlg3 Thoc6 Nfe2l1 Mir599 Tcta Mir5113 Mir28c Snord2 Mir486
Wdr18 Mir6396 Gh Rho mmu-miR-101b-5p mmu-miR-199b-5p Ddx3x
